Phenotype: resistance to chemicals: decreased (otilonium bromide)
Species: Candida albicans SC5314
Database: Candida Genome Database phenotype annotations
Parent terms: is a resistance to chemicals: decreased

Genes whose perturbation gives this phenotype (5):
- BET5: null, heterozygous diploid, classical genetics PMID:38995235
- DOP1: null, heterozygous diploid, classical genetics PMID:38995235
- SEC14 (phosphatidylinositol/phosphatidylcholine transfer protein): null, heterozygous diploid, classical genetics PMID:38995235
- SNU13: null, heterozygous diploid, classical genetics PMID:38995235
- PGA63 (Pga63p): null, heterozygous diploid, classical genetics PMID:38995235
